# OTX2 (orthodenticle homeobox 2) (part 2 of 7)

Organism: Homo sapiens
Source: UniBind robust binding sites
Method: ChIP-seq peaks with a well-placed motif match, within 1000 bases of a transcription start site; from most of the collection's experiments

Genes with a site, most supported first, continued:
TIMM9, KIAA0586, DAAM1, PPM1A, ENSG00000288928, RNU6-597P, LTBP2, AHSA1, VIPAS39, BTBD7, VRK1, YY1, CINP, TECPR2, LINC02691, AC026495.1, UBE3A, LINC02346, ENSG00000290766, BUB1B, TP53BP1, WDR76, SHF, AC051619.8, LOC124900364,
RNU5A-1, SLC24A1, ENSG00000289992, RAB11A, ENSG00000259931, KLHL25, ENSG00000261549, PRC1, TNFRSF12A, CLDN6, ZNF500, ARL6IP1, RNY1P10, AC012645.4, ZNF267, AC009102.1, SPMIP8, TANGO6, HAS3, SNORD71, IST1, DUXB, AC099684.3, VMO1, ENSG00000280254,
AC002347.2, AC005224.2, UBB, LOC105371574, AC090774.2, AC024619.1, RN7SL79P, AC026620.1, AC079336.1, DUSP14, RARA-AS1, NBR1, TMEM101, HDAC5, GJC1, RNA5SP443, ARHGAP27, RPRML, ENSG00000227011, ENSG00000280233, SRSF1, ENSG00000266086, ENSG00000285930, SEPTIN4, TACO1,
ENSG00000232457, AC037487.2, MTNAP1, CD300H, KCTD2, ENSG00000270993, ENSG00000279035, NUP85, WBP2, AC087289.4, ENGASE, AC100791.2, AP001178.1, EPB41L3, B4GALT6, DTNA, LINC00907, LOC105372146, TMX3, PTGR3, PARD6G-AS1, CCDC159, ZNF833P, FBXW9, RLN3,
BABAM1, ENSG00000269307, SLC25A1P5, ZFP14, ENSG00000266973, ZNF790-AS1, ZNF790, ZNF345, ENSG00000291239, FBXO17, SERTAD1, AC010271.2, TMEM91, PPM1N, TMEM160, PIH1D1, ALDH16A1, ZNF611, TMEM18, TMEM18-DT, AC011897.1, ENSG00000237670, CAPN13, LINC01914, CRIPT,
PIGF, RTN4, LINC02245, MEIS1, PPP3R1-AS1, MTHFD2, RTKN, LBX2-AS1, AC005041.3, CNNM3, ENSG00000289135, ENSG00000256637, AC016745.2, FAM138B, ACTR3, AC110769.2, UBXN4, FASTKD1, ENSG00000225205, CHN1, AC092162.2, CCDC141, UBE2E3, ZC3H15, RNU6-1045P,
SATB2, CARF, WDR12, ENSG00000280323, ENSG00000286143, WDFY1, ENSG00000286239, NPPC, SPEF1, AL133396.2, CDS2, FLRT3, AL049794.2, DYNLRB1, AL031651.1, TOMM34, TP53TG5, RNU6-563P, MC3R, AL121917.2, NELFCD, ENSG00000285091, SAMSN1, LINC01549, ENSG00000228817,
ENSG00000288593, MICAL3, PIK3IP1, ENSG00000228839, ENSG00000286592, Z95331.1, SETD5, LINC00852, PLCL2, ENSG00000272554, RARB, ARPP21-AS1, GOLGA4, GOLGA4-AS1, KRABD1-AS1, KRABD1, NME6, GPX1, TMEM115, AC097015.1, CACNA2D3-AS1, SNTN, PDZRN3-AS1, ENSG00000278934, RNU2-28P,
TFG, CEP97, MYH15, GSK3B, GSK3B-DT, ARGFX, KPNA1, LOC107984000, MCM2, TPRA1, DIPK2A, SERP1, SELENOT, LOC101928105, SSR3, IQCJ-SCHIP1, SRP14P5, SAMD7, RNU6-1109P, ENSG00000224614, RNU6-646P, NCBP2, ENSG00000249673, TBC1D14, ENSG00000242262,
CEP135, EXOC1-AS1, ENSG00000233860, HERC5, RACK1P3, STPG2, TSPAN5, MIR1255A, PPP3CA, PPP3CA-DT, NFKB1, AF213884.3, HSPA4L, LOC101927259, NOAZFP, MND1, ENSG00000229204, AC084866.2, HMGB2, ENSG00000288728, RXFP3, ENSG00000250455, GPX8, LINC02101, FCHO2,
TBCA, LINC01455, THBS4-AS1, XRCC4, TMEM167A, AC026780.2, ELL2, AC104123.1, ENSG00000271849, RN7SKP57, NREP, SNCAIP-AS2, ZNF608, LINC02039, LMNB1-DT, SEC24A, ENSG00000277859, CTNNA1, PDGFRB, ENSG00000279204, GABRA1, LINC01574, NHP2, ENSG00000289726, GFOD1,
BTN3A1, ENSG00000290055, H2BC12, H2AC12, RPL7P25, LOC124900228, ENSG00000216775, LOC730101, BAG2, CYB5R4, SNORD50B, ZNF292, UFL1, ENSG00000233797, NDUFAF4, FBXL4, ENSG00000286691, ENSG00000228624, TBC1D32, LOC124901391, TMEM244, TMEM200A, SMLR1, BCLAF1, LOC124901408,
PHACTR2, FBXO30, EPM2A-DT, ENSG00000276960, ENSG00000280057, AL354892.2, AC004895.1, ENSG00000271526, LOC105375166, RPL23P8, ENSG00000235379, AUTS2, RHBDD2, AC002456.1, GNGT1, PPP1R9A, LOC105375448, LRRN3, IFRD1, DENND2A, ENSG00000285904, TRBV6-4, TRBV23-1, TRBVB, ZNF775-AS1,
ENSG00000289052, CNPY1, MIR597, SLC7A2, ENSG00000280453, ENSG00000253335, HR, ADAM7-AS2, AC009623.2, TTI2, SNORD13, RNF122, ENSG00000253181, DDHD2, AC084024.4, SMIM19, TERF1, TRIQK, RSPO2, LOC124902005, HMGB1P19, C8orf76, LOC392266, MIR548AA1, MIR548D1,
TRIB1, CYRIB, LINC02055, MROH1, LRRC24, PDCD1LG2, AL161449.2, ELAVL2, RNA5SP282, CLTA, ENSG00000289163, AL162726.1, SLC28A3, ENSG00000276535, SECISBP2, ANKRD19P, LOC101929748, ENSG00000288271, ENSG00000229345, RABEPK, DENRP4, TOR1B, TOR1A, CAMSAP1, ENSG00000233880,
ENSG00000288856, ZNF41, ENSG00000196741, UXT, UXT-AS1, RNU6-504P, AL356317.2, ABCB7, MIR384, ATRX, ENSG00000282933, ATP2B3, ENSG00000225880, LINC01128, ENSG00000230021, ENSG00000285629, PARK7, RNU5E-1, AL021155.5, PITHD1, ELOA-AS1, EXTL1, AKIRIN1, ENSG00000234379, TMEM69,
POMGNT1, AL355483.2, FAM151A, MIER1, LRRC40, IFI44, SELENOF, EVI5, MTCO3P21, MTND3P21, MTATP6P13, ENSG00000250890, CLCC1, PSMA5, LRIF1, AL360270.3, LINC01356, ENSG00000224167, OLFML3, SYCP1, TMOD4, CHTOP, ADAR, PMVK, AL451085.1,
CLK2, AL353807.2, GON4L, UBQLN4, TSACC, PRCC, PEA15-AS1, TADA1, MAEL, ILDR2, ENSG00000225857, ENSG00000231684, AL136987.1, NEK7, RPL34P6, KLHDC8A, RPL31P13, KCNK2, KCTD3, ENSG00000221571, LOC124900455, CNIH4, SRP9, EPHX1, CDC42BPA,
MIR4671, ADSS2, ENSG00000272195, AHCTF1, IDI1, ENSG00000278419, ENSG00000287023, ENSG00000242147, TAF3, DHTKD1, PRPF38AP2, MALRD1-AS1, NEBL, CCNY, ASAH2B, AL589794.2, PCDH15, PBLD, TSPAN14, IFIT5, HELLS, RNA5SP324, NPM3, NFKB2, RPS15AP29,
PNLIP, RN7SL749P, FGFR2, MKI67, RNU7-50P, AC091564.6, SYT9-AS1, ENSG00000255159, RNA5SP330, ENSG00000254554, AMPD3, LDHA, UEVLD, ELP4, IMMP1L, LOC124902847, QSER1, SLC1A2-AS2, WEE2P1, PACSIN3, OR5A2, TMEM216, FADS2, MTA2, UQCC3,
CATSPERZ, NUMA1, ANAPC15, MIR4300HG, ENSG00000255541, HIKESHI, CEP295, EXPH5, BCO2, MPZL2, ENSG00000280032, MSANTD2, ENSG00000224795, LINC02743, AC005414.1, FGF23, GALNT8, GAU1, CHD4, M6PR, YBX3, H4C16, ENSG00000256450, LDHB, ENSG00000285854,
ENSG00000279173, ENSG00000244712, ANO6, RACGAP1, PCBP2, SUOX, OS9, AC128707.1, AC079362.1, CLLU1, PAFAH1B2P2, PMCH, ENSG00000281344, C12orf42, UBE3B, ENSG00000280381, SNRNP35, AC068790.2, ENSG00000256827, ZNF605, LOC124903064, SAP18, LOC124900339, MIPEP, PCOTH,
BRCA2, ZAR1L, ALG5, ENSG00000289852, LINC00462, ENSG00000233672, INTS6, RPS4XP16, DIAPH3, KLF5, ENSG00000225579, ENSG00000260992, ENSG00000272274, ANKRD10, AL442128.2, CUL4A, RPPH1, TRAJ58, TRAJ57, TRAJ55, C14orf119, DCAF11, SEPTIN7P1, ENSG00000214900, ENSG00000258711,
ERO1A, LOC101927702, ENSG00000258645, SLC39A9, ERH, ADAM21, SYNJ2BP, SYNJ2BP-COX16, LOC124903342, CLMN, AK7, EVL, OCA2, DPH6-DT, SNAP23, AC025271.4, ENSG00000259564, DAPK2-AS1, AC100830.3, RNU6-745P, UBL7, UBL7-DT, ENSG00000246877, LOC101929408, CIB2,
MESD, LOC100288241, ENSG00000259315, ENSG00000279758, MFGE8, SV2B, CAPN15, ENSG00000277142, PGP, E4F1, FLYWCH2, NDUFAB1, PLK1, GSG1L, LOC112694756, AC116348.3, ZNF747, ZNF747-DT, ENSG00000261459, DNAJA2, DNAJA2-DT, ENSG00000260249, CHD9NB, CNGB1, ENSG00000261151,
GFOD2, TSNAXIP1, RANBP10, NUTF2, CENPT, PHLPP2, AC116667.1, CLEC3A, TIMM22, PRPF8, AC130343.2, ALOXE3, CTC1, PFAS, ENSG00000289213, ENSG00000265833, TRAF4, AC005562.1, ENSG00000248121, ENSG00000290395, AATF, PIP4K2B, MED24, RAB5C, ENSG00000267261,
ENSG00000267658, NAGLU, ENSG00000266929, MEOX1, HROB, ENSG00000271222, GNGT2, AC005920.4, AC015813.4, STRADA, ABCA8, LINC01028, SOX9, AC007639.1, VCF1, OTOP3, ACOX1, TEN1, TEN1-CDK3, LOC400622, TK1, AFMID, ENSG00000132204, ARHGAP28, ENSG00000266441,
CEP192, ENSG00000266969, ENSG00000265015, ANKRD29, ACAA2, SCARNA17, ENSG00000252139, ENSG00000267322, AC027584.1, ENSG00000267620, ENSG00000278971, AP3D1, DPP9, RANBP3, RANBP3-DT, ZNF414, MRPL4, ENSG00000267174, AC011472.3, SWSAP1, AC024575.1, GET3, HOOK2, CALR, DNAJB1,
PIK3R2, ENSG00000268173, ZNF254, LINC01535, ZFP30, ZNF607, ENSG00000267552, MAP4K1, EIF3K, ACTN4, TGFB1, ZNF575, XRCC1, PLA2G4C, AC011466.1, GRWD1, FUZ, RPS9, AC245052.1, LENG8, COX6B2, ZNF628, ZNF416, CHMP2A, ENSG00000290023,
ENSG00000230952, LOC101928196, LINC01808, ENSG00000271991, WDCP, LTBP1, PIRAT1, RNU6-997P, CHAC2, ENSG00000212978, DEMA1, EHBP1-AS1, DNAAF10, PRADC1, WBP1, AC068616.3, TMEM150A, TSGA10, AC079447.1, C2orf15, MRPS9-AS1, EN1, STEAP3, MAP3K2, MAP3K2-DT,
PLEKHB2, NCKAP5-AS2, ZRANB3, HNMT, AC079793.1, RND3, SLC25A12, PDK1, HNRNPA3, AC079305.3, MIR4444-1, AC004464.1, SCYL2P1, STRADB, TRAK2, CAB39, ILKAP, PCSK2, AL359511.3, RNA5SP479, COX4I2, NOL4L, NDRG3, DSN1, AL049812.2,
YWHAB, AL008725.1, WFDC6, ENSG00000291238, ARFGEF2, RNU7-14P, AC006076.1, AJ239318.1, LINC00158, ADAMTS1, LTN1, ENSG00000230323, ZNRF3, Z82244.1, APOL6, ANKRD54, CBY1, FAM227A, PACSIN2, ENSG00000290072, ENSG00000249786, ACVR2B, LOC124900553, ZNF852, KIAA1143,
DHX30, ABHD14A-ACY1, ABHD14A, RPS15P5, AC093418.1, CADPS, KBTBD8, AC020655.1, LOC105374042, AC026341.1, NDUFB4, FAM86JP, AC092903.2, ENSG00000249846, CDV3, COPB2, COPB2-DT, RASA2, CP, LINC00886, AC092944.1, LOC100287290, AC092939.1, ABCC5-AS1, EIF4G1,
LIPH, ETV5, RFC4, FGF12, TFRC, ENSG00000272989, ZFYVE28, RNF4, FAM86EP, ENSG00000253917, LINC02360, RELL1, UGDH-AS1, SLAIN2, LRRC34P2, EXOC1, AC110611.1, ENSG00000283156, ENSG00000290817, ENSG00000248547, AC025244.1, CNOT6L, BMP2K, PRDM8-AS1, ENSG00000213608,
MMRN1, RNU6-1059P, ENSG00000279913, SLC39A8, METTL14, METTL14-DT, ENSG00000273007, SPRY1, LINC01091, ENSG00000248491, LINC02615, RAB33B-AS1, ENSG00000249245, TMEM144, ENSG00000249084, RNU2-34P, FAM149A, ENSG00000259786, RICTOR, ENSG00000289196, TMEM267, AC114956.3, PELO-AS1, TILRLS, RAD17,
TAF9, FOXD1, LINC01331, TENT2, AC123595.2, ENSG00000248528, SLC25A46, DMXL1, ENSG00000249494, PRR16, CSNK1G3, ENSG00000288766, AC025465.4, SNORA74D, CXXC5, ENSG00000249738, LOC101928093, UIMC1, MGAT1, ENSG00000280161, MCUR1, E2F3, ENSG00000289981, LOC105374971, U91328.2,
H3C9P, LINC00240, H3C12, LINC00533, IER3, ENSG00000275906, LSM2, PPARD, XPO5, POLH, COL19A1, LMBRD1, SNX14, C6orf163, PNRC1, CASP8AP2, MMS22L, PNISR, ENSG00000228506, CRYBG1, AL356859.1, SEC63, SESN1, WASF1, CDC40,
RPF2, SLC35F1, AHI1, SHPRH, LATS1, PCMT1, ENSG00000216621, AL627422.2, RSPH3, TAGAP-AS1, AL136225.1, PHF10, AL354892.1, RAC1, ENSG00000229970, ENSG00000244239, DGKB, SP4, ENSG00000289053, SEPTIN7-DT, POLR2J4, ENSG00000273432, ENSG00000290872, FASTKD4, ZNF107,
LOC105375341, ABHD11, ENSG00000290729, CCDC146, ENSG00000214439, ENSG00000291121, CDK6, BET1, ENSG00000226744, IFT22, ENSG00000288914, ENSG00000289360, ENSG00000233705, PRRT4, LOC100133252, TNKS, AC023403.1, STC1, ADRA1A, NSD3, LETM2, CHD7, AC113143.3, AC011978.2, ENSG00000253777,
CASC9, ENSG00000253760, NBN, LOC102724710, AP001330.1, UBR5, ENSG00000253720, LOC124902108, AL135923.1, ENSG00000288556, AL512643.2, PSIP1, AL157937.1, LINGO2, AL162388.2, ENSG00000250850, DCAF10, LOC124902204, AL161729.2, TMOD1, RPS21P5, DENND1A, ZNF79, ENDOG, AL158207.2,
GTF3C4, DDX31, PPEF1, NYX, TFE3, FAM156A, DGAT2L6, MAGT1, AL022151.1, DIAPH2-AS1, TCEAL8, AMMECR1, GNG5B, PABIR3, RBMX, LINC01409, AL357552.2, ENSG00000289380, AL031428.1, HNRNPR, HMGN2, BSDC1, ZMYM4, PRDX1, NASP,
ENSG00000289407, KLHL27, ORC1, PRPF38A, ENSG00000260971, DNAI4, ZRANB2-DT, AL513166.1, PIGK, DNAJB4, AC103591.3, ADH5P2, RPF1, BRDT, DPYD, RBM15, RBM15-AS1, AL121999.1, BOLA1, PLEKHO1, PI4KB, AL391069.3, POGZ, GBA1, HCN3,
FCRL3-AS1, CADM3, MPC2, DCAF6, RALGPS2, AL096803.4, AC103925.1, PTPRVP, CD46, C1orf74, LOC102723834, RAB4A, RAB4A-AS1, ZNF672, AL450384.1, ENSG00000231920, ENSG00000279029, AL160291.1, ENSG00000282996, AL392046.1, ENSG00000271335, PARGP1, TIMM23, AL117341.1, PHYHIPL,
HNRNPH3, LOC105378353, KAT6B, AL583852.1, PLAC9, RNU6-129P, CDHR1, PANK1, PANK1-AS1, R3HCC1L, GOT1, GOT1-DT, RNU6-1121P, AL139407.1, PLEKHA1, AP006623.1, TPP1, AC132192.1, WEE1, TTC17, AC087276.2, PSMC3, ENSG00000255452, SLC43A3, SNX15,
MALAT1, AP000769.2, MUS81, AP001885.2, CABP2, FAM86C2P, KMT5B, ENSG00000290775, FOLR1, ENSG00000255672, FCHSD2, UCP2, ENSG00000256189, PCF11, SNORA40, SESN3, AP003173.1, SLN, LOC124902752, ARHGAP20, C2CD2L, GRAMD1B, B3GAT1-DT, LOC102723544, WNK1,
ADIPOR2, RPS20P28, FAM86FP, AC092745.5, GSG1, RNU6-251P, ARID2, ENSG00000289046, SLC38A4-AS1, MCRS1, LARP4, TMT1A, ENSG00000289695, SLC61A1, ATP5MC2, CALCOCO1, PYM1, ESYT1, PAN2, TIMELESS, PTGES3, ENSG00000251301, AC084365.1, ENSG00000257512, C12orf42-AS1,
AC087893.2, ENSG00000229186, RNF34, TMEM120B, RSRC2, KNTC1, ENSG00000261485, STARD13, ENSG00000227911, ENSG00000285621, ENSG00000234535, ENSG00000274549, UFM1, LINC00571, ESD, AL355481.1, ITGBL1, ARGLU1, ZNF219, ENSG00000258457, NGDN, AL110292.1, EAPP, RTRAF, PSMA3,
AKAP5, ENSG00000289180, AL133445.3, SUSD6, MIDEAS, ALDH6A1, LIN52, AC005479.1, ENSG00000258915, STON2, AL357093.1, NRDE2, CALM1, ENSG00000258982, HSP90AA1, WDR20, RD3L, IGHV3-66, MKRN3, GABRB3, CHRNA7, DPH6, RPAP1, MAPKBP1, GATM,
BLOC1S6, ENSG00000260170, AC009558.2, ENSG00000287439, GABPB1-IT1, AC020891.1, ENSG00000259481, VPS13C, ENSG00000259251, PIF1, MAP2K5, TLE3, FURIN, FAM174B, LINC00924, AC012409.1, NR2F2, HBAP1, FAM234A, MLST8, FLYWCH1, AC012178.1, ERCC4, RNU6-213P, ENSG00000262974,
LOC100128079, AC145285.3, ZNF771, ZNF629, PRSS53, ENSG00000287469, ENSG00000261804, AC007347.1, AC109462.2, ENSG00000260650, ENSG00000262120, TMEM170A, ENSG00000261717, TMEM102, KRABD2, AC135178.4, ZNF286A, ENSG00000255104, AC104024.3, ENSG00000262074, ENSG00000233098, TMEM97, NEK8, AC010761.5, ENSG00000266282,
ZNF207, MIR632, CCL18, ENSG00000289110, RPL23, SNORA21, ENSG00000279199, JUP, IFI35, LOC124904152, TBKBP1, AC025048.7, ABCA5, ATP5PD, SRP68, RNF157, MFSD11, SNHG20, NPLOC4, TSPAN10, MAFG, MAFG-AS1, LPIN2, SNRPD1, CABLES1,
AQP4-AS1, AC120349.1, AC016383.3, ENSG00000267325, ZNF532, MC4R, ENSG00000279221, EEF2, ILF3, TNPO2, GADD45GIP1, DDX39A, CHERP, AC008764.6, SLC25A42, ZNF486, ZNF430, ZNF781, PAF1, MED29, FBL, GSK3A, ENSG00000279539, PVR, RTN2,
BCL2L12, IRF3, PRMT1, CTU1, ENSG00000269859, RPS7, LOC124907726, ID2, ENSG00000277035, RASGRP3, SOS1, STPG4, BCYRN1, RPS10P9, ENSG00000226819, PCBP1-AS1, AC073046.1, PCGF1, DOK1, AC106874.1, TGOLN2, ENSG00000290110, TTL, AC012442.1, ENSG00000237753,
PTPN4, MTND3P10, MTND4P26, MTND4LP14, RNU4ATAC, ENSG00000265451, MMADHC, MMADHC-DT, ARL6IP6, ACVR1, FAP, SCN2A, MAPRE1P3, MYO3B, AC078883.2, LINC01117, ENSG00000234663, ENSG00000223873, AC013733.1, PGAP1, MIR1302-4, CCNYL1, AC006994.2, MIR4438, ATIC,
ENSG00000235610, LINC02610, AC012485.1, MTERF4, ENSG00000289253, SNRPB, RNU6-1019P, CDC25B, ZNF337, MIR4755, ENSG00000289872, SRC, UBE2C, RAE1, TCFL5, USP25, AP001172.1, ENSG00000289857, ZNF280A, MTFP1, PISD, SACK1F, ENSG00000261202, SLC25A17, BHLHE40,
BHLHE40-AS1, ENSG00000227110, TSEN2, ENSG00000226441, TBC1D5, NGLY1, OXSM, RBMS3-AS2, KLHL25P1, GLB1, TMPPE, AC092053.2, AC006058.1, ENSG00000280435, RNU7-128P, SHISA5, NDUFAF3, DALRD3, RPL29, WDR53P1, FOXP1, RNA5SP136, AC129807.1, CIP2A, ZBTB20,
LRRC58, BTNL12P, ENSG00000244286, ENSG00000244300, ACAD9, ACAD9-DT, DNAJC13, AMOTL2, MSL2, ENSG00000249407, PCOLCE2, AC092958.2, ENSG00000240875, RSRC1, ENSG00000206120, ENSG00000241383, NLGN1, EHHADH, MIR5588, EIF4A2, AC112907.3, ACOX3, TRMT44, FAM86KP, ENSG00000251296,
CPEB2-DT, MTCO3P44, MTND3P5, LOC100506444, AC110792.2, RNU6-784P, PPEF2, HSD17B11, SLC9B2, BDH2, FGF2, C4orf33, LINC02276, LRBA, ENSG00000198948, CASP3, MARCHF6, ENSG00000213430, PDZD2, SUB1, LOC124900637, RAD1, BRIX1, UGT3A1, RNA5SP184,
PDE4D, DIMT1, AC122707.1, AK6, AC116337.3, AP3B1, SSBP2, CETN3, CETN3-AS1, AC123595.1, RGMB-AS1, ZNF474-AS1, ENSG00000248799, PCBD2, ENSG00000279799, MYOT, CTNNA1-AS1, ANKHD1, ANKHD1-DT, ANKHD1-EIF4EBP3, WDR55, DPYSL3, TNIP1, ENSG00000289970, CNOT8,
RNF145, ENSG00000280776, NPM1, FAF2, ZNF346, RAB24, PRELID1, SNORD95, NRN1, AL136361.1, ENSG00000285216, ENSG00000286277, JARID2, VN1R13P, ZNF184, AL021918.5, ENSG00000224486, TUBB, CLIC1, ZFAND3, ZFAND3-DT, ENSG00000280371, CCND3, TAF8, PRPH2,
CNPY3, ENSG00000287825, CYP39A1, SLC25A27, ENSG00000262803, COX7A2, ENSG00000231533, ENSG00000279565, FAXC, TUBE1, CALHM4, ARHGAP18, EPM2A, AL023806.2, C6orf118, TNRC18, AC004936.1, COXFA4, AC007029.1, HDAC9, ITGB8-AS1, NT5C3A, ENSG00000289089, TRGV9, ZNF680,
ENSG00000290090, DBF4, SLC25A40, GNB2, DOCK4, LINC01392, ENSG00000287829, POT1, ENSG00000224897, NUP205, TRIM24, SVOPL, LUC7L2, NDUFB2, NDUFB2-AS1, TRBV6-1, TRBJ1-4, TRBJ1-5, TRBJ1-6, ENSG00000239293, TPK1, GBX1, LINC01003, AC022784.2, ENSG00000253695,
PINX1, FDFT1, ENSG00000253178, PBK, PLPP5, LOC105379388, LOC124900271, AC090186.1, ENSG00000254557, RNF19A, AZIN1, ENSG00000253320, AC022360.2, ENSG00000225885, ENPP2, TMEM65, RNU7-185P, MPDZ, AL162386.2, ENSG00000215237, ENSG00000291185, FOCAD, SMU1, MAMDC2-AS1, C9orf85,
GAS1, AL161729.4, EPB41L4B, KIF12, CDK5RAP2, AL360268.1, UBE2V1P4, TMEM141, ENSG00000272896, CLCN4, AC112493.1, AC231533.1, DLG3, CYSLTR1, ENSG00000224523, SRPX2, ENSG00000288597, ENSG00000288595, RPL39, ENSG00000114374, MTCO3P12, MTATP8P1, MTATP6P1, AL139287.1, MTOR,
CLCN6, MTHFR, PDPN, VWA5B1, HP1BP3, USP48, HMGCL, CEP85, DHDDS, RN7SL559P, EPB41, AL031602.2, LINC02811, ZMPSTE24, ENSG00000259943, ERI3, RNF11, CPT2, IFT25, MRPL37, CYB5R5, ENSG00000289394, AL117353.1, ENSG00000289881, DNAI3,
BTBD8, DIPK1A, ENSG00000233482, AGL, TRMT13, SASS6, AHCYL1, SLC16A4, ENSG00000261595, WARS2, WARS2-AS1, RNVU1-4, RNVU1-15, PIAS3, MLLT11, ZNF687, NTRK1, RNA5SP60, OR10J1, CASQ1, DEDD, RPL30P1, ENSG00000273062, ANGPTL1, ENSG00000273004,
C1orf53, KLHL12, ADORA1, RASSF5, ESRRG, MARK1, BROX, AIDA, LOC101927164, CELF2, USP6NL-AS1, OPTN, CCDC3, ENSG00000289266, SEPHS1, ENSG00000289585, ENSG00000235410, STAM, STAM-DT, MPP7, AL359546.1, EPC1, ZNF32, TMEM72, RHOBTB1,
LINC00845, ADO, ENSG00000270494, SUPV3L1, PPA1, AL731563.3, STAMBPL1, ENSG00000225850, FRAT2, PGAM1, MAPKAPK5P1, MXI1, RPS15AP30, PSTK, IGF2, AC132217.2, CHRNA10, OR5P4P, CTR9, AC124276.1, CYP2R1, ENSG00000256464, RPS15AP31, LINC01499, CRY2,
LOC101928894, MTCH2, CDC42EP2, LTBP3, C11orf24, LOC105369363, AP002768.1, ENSG00000254699, CTSC, LOC101929174, SLC35F2, ZC3H12C, LAYN, PPP2R1B, NKAPD1, ENSG00000279771, RNF26, ZNF202, ENSG00000290080, FYRD1, MSANTD2-AS1, EI24, ENSG00000279497, AC004803.1, LINC00940,
NDUFA9, CD9, ENSG00000285238, RPS20P29, BICD1, BICD1-AS1, RPAP3, ENSG00000257433, MIR6757, LOC100419830, ENSG00000277994, ENSG00000270458, RDH5, RPS26, RNU6-1009P, AC073530.1, RAB11AP2, MDM2, GLIPR1L1, AC121761.2, ENSG00000257777, AC074031.1, LOC102724680, LRRIQ1, TSPAN19,
AC010201.3, LINC02823, UBE2N, PLXNC1-AS1, TRAFD1, TBX3, SRRM4, OGFOD2, ABCB9, ENSG00000256028, TMED2, ENSG00000247373, AC079031.1, ZMYM5, AL355001.2, ZMYM2, ENSG00000180172, AL139383.1, LINC01048, SUCLA2, AL158195.1, ENSG00000226683, DAOA, MYO16, PNP,
TRAC, DHRS4-AS1, RPL23AP70, TRAPPC6B, ENSG00000289531, GNPNAT1-DT, CNIH1, SOCS4, WDHD1, ENSG00000258776, PLEKHG3, MAX-AS1, AL355076.2, PSEN1, AC005280.1, FOS, IFT43, SNW1, AL359237.1, ATXN3, AL390254.1, AL049833.1, DYNC1H1, TRAF3, NIPA2,
AC126407.1, RPUSD2, RNU6-554P, MFAP1, GABPB1, ENSG00000244879, INTS14, ENSG00000259347, FEM1B, ENSG00000260657, AC009269.3, LRRC49, MORF4L1, POLG, POLG-DT, ENSG00000287950, MIR1469, ZNF174, ZSCAN32, ZC3H7A, U95743.1, ENSG00000279554, ATXN2L, CHD9, CNOT1,
GOT2, ENSG00000259833, PSMD7-DT, AC009163.7, AC009139.1, MAF, ANKRD11, CRK, ELP5, CTDNEP1, CYB5D1, NAA38, ENSG00000280046, AC129492.2, MIR4521, LINC02693, ENSG00000266673, AC069366.2, NOS2, RPS7P1, ENSG00000290928, TMEM132E-DT, FBXL20, AC005288.1, ATP6V0A1,
BRCA1, G6PC3, NFE2L1, GIP, AC027801.3, SPAG9, NME2, COX11, STXBP4, AC015813.1, ENSG00000266117, RAB37, AC011933.4, FBF1, RNF157-AS1, SRSF2, C1QTNF1, AC021534.1, AC116025.2, RNF213, MYOM1, DLGAP1-AS5, LDLRAD4, LINC01915, CTIF,
AC064801.1, ZNF57, DAPK3, GPR108, ZNF253, ENSG00000267383, ENSG00000289297, LOC105372321, AC093074.1, URI1, AC010504.1, AC002128.1, PLEKHG2, PSMC4, HNRNPUL1, PINLYP, IGFL4, ENSG00000269014, SLC17A7, ZNF880, DNAAF3, LOC124904795, ZNF835, ZNF587, MZF1,
RPL23AP79, RRM2, NOL10, RN7SL832P, ROCK2, LOC105373436, AC130710.1, RHOB, ENSG00000290108, AC023137.1, LOC107985792, PREB, ATL2, MAP4K3-DT, PPM1B, ENSG00000273106, ENSG00000285542, PREPL, CIMIP6, PNPT1, MIR216A, USP34, USP34-DT, FAM161A, CCT4,
LOC105369167, LINC01829, RN7SL470P, SFXN5, MRPL53, USP21P2, CREG2, ENSG00000226928, ANAPC1, TMEM87B, TMEM37, R3HDM1, AC013437.1, AC092652.2, ENSG00000226340, ERMN, DAPL1, FIGN, ENSG00000236107, ENSG00000237617, LNPK, PDE1A, COL5A2, ANKAR, AC013468.1,
MPP4, RNA5SP116, IDH1, IDH1-AS1, ABCA12, AC093382.1, RNU6-107P, SAG, OTOS, LOC105373973, RNF24, MKKS, SLX4IP, EEF1A1P34, NOL4L-AS1, SNTA1, CEP250, SYS1, SYS1-DBNDD2, GABPA, TIAM1, HLCS, GUCD1, CRYBB2P1, SRRD,
C22orf42, AL008723.1, RFPL2, SLC5A4-AS1, LINC01399, MB, MIR658, MAFF, RANGAP1, POLR3H, AC022001.3, AC112211.1, GORASP1, TTC21A, AC006059.4, HIGD1A, ENSG00000280571, NBEAL2, LAMB2, IHO1, MON1A, GLT8D1, SPCS1, MAGI1, LINC00877,
SHQ1, FAM86DP, LINC02018, CADM2, CGGBP1, ZNF654, CLDND1, CLDND1-AS1, TMEM30CP, TRMT10C, CFAP44-AS1, QTRT2, CCDC191, ENSG00000288896, NAP1L1P3, SLC15A2, HSPBAP1, SLC49A4, KBTBD12, NEK11, NME9, RNF7, ENSG00000285558, GYG1, RNF13,
PFN2, ENSG00000174912, IL12A, KPNA4, KRT8P12, MECOM, TBL1XR1, IGF2BP2, LOC101929106, BCL6, ENSG00000289331, AC092941.1, AC092941.2, FGF12-AS1, PCYT1A, SPON2, CTBP1-AS, NOP14, GRK4, RGS12, BLOC1S4, CC2D2A, PROM1, MED28, MED28-DT,
KCNIP4, ENSG00000289902, TLR10, ENSG00000289761, FRYL, OCIAD1, AC096588.1, ENSG00000248122, NUP54, ENSG00000286074, BMP2K-DT, RASGEF1B, TET2, CFI, ENSG00000285330, ELOVL6, ENSG00000249519, MIR1243, CAMK2D, AC093752.2, R3HDM2P1, RPL6P11, ENSG00000251171, NEK1, ENSG00000177822,
AC108142.1, MARCHF6-DT, AC113386.1, C5orf22, DROSHA, AMACR, ENSG00000289791, RNU7-75P, TTC33, C7, ZBTB35, PELO, ITGA1, ENSG00000288643, AC093248.1, MIR4803, LINC01386, RNU7-196P, CERT1, ZBED3-AS1, PDE8B, ENSG00000250049, MIR2277, FAM174A, FAM174A-DT,
FER, DCP2, ATG12, AP3S1, LINC02240, ENSG00000250602, SLC22A5, MIR3936HG, JADE2, AC034206.1, RNU6-1148P, SPATA24, IK, NDUFA2, MIR3655, VTRNA1-1, ENSG00000292256, KCTD16, AC011352.1, AC011352.3, ANXA6, AC008641.1, ATOX1, SLU7, SPDL1,
BOD1, PDLIM7, RUFY1, AC008443.3, RPP40, LYRM4-AS1, ENSG00000237786, AL353152.2, MRS2, AL021918.3, MDC1, C2, EHMT2, ZBTB12, LINC03219, ENSG00000289559, ILRUN-AS1, MOCS1, TUBBP9, FBXO9, ADGRB3, EEF1A1, HMGN3-AS1, TTK, AL360157.1,
Z95118.2, GTF3C6, MAN1A1, AL078600.1, SGK1, ENSG00000232618, ENSG00000216811, SASH1, SYNE1-AS1, HNRNPH1P1, WTAP, SNORA63, HYCC1, NFE2L3, CPVL-AS2, EEPD1, ELMO1, FIGNL1, ENSG00000290114, GRB10, ERV3-1, RABGEF1P1, LRCH4, LRRC4, ATP6V1F,
ENSG00000273297, TRBV27, TRBD1, LOC128092247, AGAP3, RN7SL318P, MTUS1, INTS10, LOC105379327, AC087623.2, NSMAF, ASPH, AC018953.1, GDAP1, AC022778.1, AC009902.3, CA1, RPL34P18, NDUFAF6, LOC101927245, SYBU, RAD21, RAD21-AS1, SNTB1, TRAPPC9,
AC084125.3, KANK1, RNU6-694P, ENSG00000237158, NFIB, IFNA20P, TUSC1, AQP3, AL133410.1, ABHD17B, RFK, AUH, CTSV, PTCSC2, BAAT, FSD1L, CTNNAL1, MIR3927, LRRC37A5P, DNAJC25, DNAJC25-GNG10, DELEC1, ENSG00000233516, NDUFA8, MORN5,
FPGS, ENSG00000234771, PKN3, SNHG7, SNORA17A, SNORA17B, ENSG00000281808, ARSF, DDX3X, ENSG00000270069, OTUD5, RNU6-722P, ENSG00000288908, SMC1A, RIBC1, HUWE1, NBDY, CSTF2, ZMAT1, LOC107985694, AIFM1, ENSG00000227008, DDX3Y, GPR157, H6PD,
RPL23AP89, ZBTB40, ZNF436, ZNF436-AS1, PDIK1L, UBXN11, LOC124903883, MAP3K6, EYA3, ENSG00000228943, ENSG00000284543, YRDC, C1orf122, SCMH1, RNU5F-1, KIF2C, PTCH2, ENSG00000226499, MKNK1, PARS2, AL603840.1, HSD52, AL359894.1, SPATA1, GNG5,
ODF2L, HFM1, CDC7, RPL5, AL683887.1, DBT, RTCA, ENSG00000224616, COL11A1, RNPC3, RNPC3-DT, ATP1A1-AS1, TRIM45, PHGDH, POLR3GL, ANKRD34A, CHD1L, PDZK1P1, CA14, AC242988.1, RFX5, RFX5-AS1, PSMB4, LCE1E, ENSG00000271853,
AL162258.2, UBAP2L, HAX1, FDPS, SYT11, SSR2, LOC105371729, CRABP2, LRRC71, TAGLN2, USP21, AL590714.1, ATF6, ATF6-DT, ENSG00000227177, ENSG00000226570, SMG7-AS1, BRINP3-DT, ATP6V1G3, KIF14, PPP1R12B, PLEKHA6, RPL21P19, HLX, ENSG00000289142,
ENSG00000236636, RNA5SP18, RYR2, MIR4428, ZNF670-ZNF695, ZNF670, WDR37, ENSG00000289897, AL354916.1, AL731559.1, AL355870.1, PLXDC2, LOC124902388, MLLT10, AL513128.3, ENSG00000213770, ENSG00000232624, RNU6-270P, TFAM, ARID5B, SLC25A16, DDX21, EIF4EBP2, AL513185.1, MCU,
ZNF503-AS1, PIK3AP1, ZDHHC16, EXOSC1, KAZALD1-DT, BTRC, ACTR1A, INPP5F, ENSG00000214298, PTPRE, RNH1, FAM86GP, PGAP2, RRM1, AC013549.4, SOX6, FANCF, ENSG00000255094, KIF18A, METTL15, ABTB2, AC068205.1, ENSG00000289990, CKAP5, LRP4-AS1,
MADD-AS1, LINC02739, ENSG00000255139, BEST1, ENSG00000289562, TMEM179B, AP001160.3, RTN3, CDCA5, ZFPL1, LOC105369344, MASCRNA, AP003717.4, ENSG00000279353, AP001922.6, RAB30, TMEM126A, CCDC81, GPR83, ENSG00000245552, C11orf65, PIH1D2, SC5D, VWA5A, ENSG00000257271,
ZBTB44, AKAP3, ENSG00000255639, ENSG00000256159, RNU6-494P, AC008083.2, SLC11A2, SCN8A, ENSG00000289854, AC034102.3, SPRYD4, RBMS2, MYO1A, NEMP1, ARHGEF25, METTL1, EEF1AKMT3, ENSG00000257921, SRGAP1, GNS, ENSG00000288591, GRIP1, CAND1, LINC01479, FAABTP,
ENSG00000289040, LINC02424, LINC01490, ENSG00000139323, POC1B-GALNT4, LINC02404, ENSG00000245904, EEA1, ENSG00000257252, NUDT4, RN7SL630P, ENSG00000213250, ENSG00000289510, RN7SKP11, RN7SL176P, CHPT1, AC010205.1, WASHC3, PRDM4-AS1, AC004551.1, DDX54, RITA1, RPS20P31, DYNLL1, NRAV,
CABP1, LINC02418, AC055717.2, WASF3, RPL21, EXOSC8, ENSG00000215483, ELF1, VWA8, VWA8-AS1, ENSG00000281883, HTR2A, ENSG00000234660, LINC00379, ABCC4, ENSG00000234267, MIR4306, ENSG00000235280, ENSG00000289354, TTC5, AL356019.1, PARP2, AL355075.4, TOX4, RAB2B,
TRAJ39, CIDEB, LTB4R2, LINC01551, ENSG00000258107, AP4S1, AL512358.2, RPS29, LRR1, KTN1-AS1, RHOJ, PALS1, COX16, ENSG00000258813, ZNF410, ENSG00000288762, CEP128, RPL17P3, PTPN21, DDX24, IFI27L1, ZNF839, MEIS2, VPS39, ENSG00000261002,
SNORA41B, MAPK6, ENSG00000259250, ENSG00000259238, AC107241.1, RAB8B, USP3, ENSG00000259924, SMAD3, ADPGK-AS1, CD276, COX5A, ENSG00000259404, ENSG00000259609, ENSG00000291062, AC115102.1, ENSG00000259544, IDH2, ENSG00000259685, AC124248.2, SPATA41, AC106820.4, FLYWCH1-AS1, PAQR4, AC026458.2,
AC010654.1, ENSG00000270734, N4BP1, ENSG00000289119, LOC124903770, ENSG00000279722, AC007496.1, GNAO1-DT, ARL2BP, KIFC3, CHST4, DHODH, ENSG00000166848, FBXO31, MAP1LC3B, ENSG00000260498, ZNF778-DT, ZNF232-AS1, C1QBP, DVL2, DNAH2, LOC124903940, ENSG00000265794, ENSG00000273736, ENSG00000291030,
ENSG00000267002, ENSG00000280022, ENSG00000262879, ENSG00000228782, ENSG00000291120, MIR152, MBTD1, VMP1, PTRH2, SMURF2, CEP112, C17orf58, RPL38, RNU4-47P, ENSG00000290024, RPTOR, ENSG00000289764, ENSG00000287737, MIR4525, ENSG00000176912, ENSG00000177337, AP002439.1, AC091588.2, OSBPL1A, CDH2-AS1,
AC017100.1, RNF125, ENSG00000263917, ENSG00000267583, AC023043.4, FHOD3, RELCH, DSEL, DSEL-AS1, MED16, RNU6-9, NDUFA11, ENSG00000267740, ENSG00000196605, RDH8, RAVER1, AC114271.1, KRI1, QTRT1, TRMT1, ENSG00000268564, HACL2, AC008737.3, AC010319.5, ISYNA1,
ENSG00000266904, ZNF56P, ZNF43, CEP89, FAAP24, PDCD2L, MIR6887, ZNF793, ZNF793-AS1, TIMM50, MIR6796, ZNF230, ZNF230-DT, ERCC2, RRAS, ENSG00000268889, ZNF616, ZNF808, ZNF845, MYADM, TNNT1, HSPBP1, AC082651.4, EFR3B, IFT172,
LOC101929386, SLC30A6, SLC30A6-DT, FEZ2, ARHGEF33, SLC8A1, ENSG00000288992, LINC01126, ENSG00000279254, MCFD2, TTC7A, MSH6, NRXN1, ENSG00000289627, PUS10, PEX13, SANBR, PNO1, AAK1, SLC4A5, MIR4436A, RPL31, LINC01886, LIMS1, RPL17P15,
UPP2, ENSG00000226878, DPP4, PPIG, ENSG00000227176, RBM45, CERKL, AC093639.2, PMS1, ORMDL1, RN7SKP179, LINC01821, SPATS2L, ENSG00000225216, FASTKD2, MDH1B, PLEKHM3, ENSG00000233143, STK16, GLB1L, KCNE4, FBXO36, RNU1-93P, ENSG00000237126, SCARNA6
